Organism: Saccharomyces cerevisiae S288C
Source: Saccharomyces Genome Database phenotype annotations

Genes whose perturbation gives this phenotype (1):
- AAC3 (ADP/ATP carrier protein AAC3): null, classical genetics PMID:28404662

Phenotype: utilization of nitrogen source: increased (glycine)
Parent terms: is a utilization of nitrogen source: increased
